# regulation of smoothened signaling pathway (GO:0008589)

Organism: Danio rerio
Source: FishEnrichr library GO Biological Process GeneRIF Predicted zscore
Set type: genes predicted for the term from their co-expression with genes already linked to it

Genes (94):
dhfr, cldnk, pard6gb, cdx4, tbx16, smarca4a, alcamb, sox2, rarab, her8a, akap12b, lama1, prpf8, sox11a, nog1, col18a1a, ybx1, ssrp1a, wnt5b, celf1, foxi1, cyp26a1, igf2bp1, cemip2, dcbld2,
cdh2, metap2b, selenoh, her1, greb1, hdac1, tp53, olig4, sox3, nucleolin, selenon, yap1, dld, gspt1l, ppp1r14aa, notch3, sfrp1a, etv5b, stm, cyp2aa9, dvl2, hes3, panx1a, epha4a, ptbp1a,
lamb1a, ror2, rac1a, cdkn1ca, ezh2, fbl, gar1, fgfr1a, ewsr1a, wls, zeb1b, wnt11, cad, carm1, ccnd1, arf1, amotl2a, elavl1a, ajuba, sae1, meox1, fzd7a, vangl2, hcfc1a, etv4,
sox19a, id1, ddx39ab, pcna, gpc4, ryk, cers2b, jam2a, actl6a, snu13b, nkx6-2, frem1b, snai1a, nolc1, slc16a1b, apela, qki2, dkc1, sp5l
